Organism: Homo sapiens
Source: Harmonizome dataset DrugBank Drug Targets
Set type: drug
Association: protein-drug associations by manual literature curation
Measurement: association by literature curation

Genes (13):
IRGC, BCHE, GSTP1, SFTPA1, HSD11B1, CMA1, ASL, ACHE, QDPR, L3MBTL1, B4GALT1, ARL3, PRDX6

Gene set: 2-(N-Morpholino)-Ethanesulfonic Acid
A Good's buffer substance, pKa = 6.15 at 20 degreeC. (Chemical Entities of Biological Interest Ontology, CHEBI_39005)
Link: http://www.drugbank.ca/drugs/DB03814
